# programmed cell death in response to reactive oxygen species

Organism: Macaca mulatta
Source: Gene Ontology annotations
Aspect: biological process
Evidence codes: IEA electronic annotation

Cell death resulting from activation of endogenous cellular processes and occurring as a result of a reactive oxygen species stimulus. Reactive oxygen species include singlet oxygen, superoxide, and oxygen free radicals.

Genes annotated directly (1):
- PJVK (pejvakin): involved in, IEA

Further genes annotated to more specific terms (3):
MAP2K4, PDCD10, STK25

Identifier: GO:0097468
Synonyms: PCD in response to reactive oxygen species; reactive oxygen species-mediated PCD; reactive oxygen species-mediated programmed cell death
Parent terms: is a programmed cell death; part of cellular response to reactive oxygen species
Child terms with annotated genes: hydrogen peroxide-mediated programmed cell death (3)
